positive regulation of telomere maintenance via semi-conservative replication
Candida albicans SC5314, Gene Ontology annotations

Any process that activates or increases the frequency, rate or extent of the semi-conservative replication of telomeric DNA.

Identifier: GO:0032215
Synonyms: up regulation of telomere maintenance via semi-conservative replication; up-regulation of telomere maintenance via semi-conservative replication; upregulation of telomere maintenance via semi-conservative replication
Parent terms: is a positive regulation of telomere maintenance; is a regulation of telomere maintenance via semi-conservative replication; is a positive regulation of cell cycle process
Regulates: positively regulates telomere maintenance via semi-conservative replication
Aspect: biological process
Evidence codes: IEA electronic annotation

Genes annotated directly (1):
- SSU72 (RNA polymerase II subunit A C-terminal domain phosphatase): acts upstream of or within, IEA
